Disease: systemic primary carnitine deficiency disease
Species: Mus musculus
Database: Rat Genome Database disease ontology annotations
Description: An amino acid metabolic disorder that involves defective proteins called carnitine transporters, which bring carnitine into cells and prevent its escape from the body preventing the body cannot utilize fats for energy.
Identifier: DOID:14365
Synonyms: carnitine transporter deficiency; carnitine transporter, plasma-membrane, deficiency of; Carnitine uptake defect; Carnitine Uptake Deficiency; CDSP; CUD
Parent terms: is a cardiomyopathy; is a muscular disease; is a Hyperammonemia; is a amino acid metabolic disorder
Evidence codes: IAGP association of genotype and phenotype; ISO sequence orthology

Genes annotated directly (3):
- Rnf167 (ring finger protein 167): ISO from ClinVar
- Slc22a5 (solute carrier family 22 (organic cation transporter), member 5): IAGP from MouseDO; ISO from OMIM; ISO from ClinVar PMID:10051646; 2 more
- Zbtb18 (zinc finger and BTB domain containing 18): ISO from ClinVar PMID:25741868
